HAT2 (AT5G47370) (part 3 of 3)
Arabidopsis thaliana, AGRIS AtRegNet

DAP-seq targets, PMID 27203113, continued:
AT5G46980, AT1G30020, AtHB23, AT5G35860, AT3G31990, PPX2, AT2G10256, AT5G44050, AT2G22750, AT2G35580, AT5G23700, HAT22, AT5G64550, AT4G15460, APRL6, AT4G36268, ABCA4, AT4G23330, AT4G02100, MPK20, AT3G58090, AT1G35186, FAH2, AT5G12890, AT4G02170,
AT3G33103, AT4G05470, SULTR1;1, AT5G20370, AT5G06800, TGA9, AT3G17190, AT2G10450, ABCG39, AT5G28470, AT3G30280, SCRL5, SWEET12, AT3G48760, AT5G02580, HSF4, AT5G24370, AT5G59990, AT1G23350, AT5G11550, AT5G42690, AT2G17320, AT1G21770, GAS41, AT2G27580,
APL2, AT1G70130, PEN3, AT4G11910, ZIP8, AT3G17050, HB23, AT5G28491, PME2, AT3G25870, CPC, AT3G55677, AT3G07270, AT4G26310, WRKY69, AT4G15470, AT4G29200, CYP710A1, AT1G66710, AT4G07430, EIF2, AT3G25680, TPS8, AT3G49490, AT2G28570,
AT1G17744, NF-YC6, CKX5, AT5G50010, AT4G19940, AT1G04800, PIMT2, AT4G02325, AT1G67060, AT5G65480, GLU1, AT5G43415, AT2G38152, CYP96A5, AT5G52480, AT1G05615, AT3G45252, AT5G18320, AT2G24880, AT1G65510, AT1G32930, MIOX5, TBL41, AT1G56270, 4CL8,
AT2G04090, AT4G26210, AT1G58122, AT1G03040, CRK25, AT5G53420, TAR1, AT3G08490, AT1G42260, FLA12, ABCG17, AT4G08645, ESM1, AT3G27570, AT1G36980, AT1G09010, AT1G31245, AT5G60670, CCR1, AT5G10946, RGP2, AT2G24696, NAC066, NACA2, AT5G17730,
LCR49, UGT74D1, AT3G44060, AT1G61620, NAC13, MIR159b, AT5G17820, AT2G31540, AT3G28690, AT1G11620, AT4G13600, LPR2, AT3G29781, AT3G22520, AT5G35950, AT3G46340, AT5G47150, AT5G49680, AT2G47150, TAT7, PIN3, scpl44, ATGA2OX3, TET14, AT3G14820,
AT1G27660, AT5G27895, AT3G30520, AT3G07340, AT1G30190, GA3OX1, AT3G49650, AT1G61590, APK, AT5G63065, AT1G22230, NAC2, MRH6, SDG2, PSK4, EFS, LTP4, AT1G77960, GH9C3, AT3G43660, AT3G19045, AT3G15650, AT5G62110, AT2G34000, AT3G29633,
EXO70H5, AT3G61480, UBC31, MIF1, AT1G07970, WRKY65, AT4G10170, AT1G10180, AT4G08490, AT5G25240, AT1G31310, AT3G17550, AT2G22460, AT5G02450, AT4G39955, AT2G41270, AT1G67455, AT4G02715, AT5G10210, AT1G33760, AT5G42223, AT1G44010, CYP71B11, IAA1, AT1G29250,
AT5G40320, AT1G11070, P5CR, AT5G14700, AT2G16230, AT3G25727, AT5G53110, VEL3, HB24, AT1G61890, SNRK2.5, AT2G41060, AT1G28375, AT2G18970, SHY2, AT2G17295, DAR2, AT5G01800, MAPKKK21, AT5G52740, AGD1, emb1441, LBD39, ATCSLC08, AT1G30240,
AT3G52260, AT5G46195, AT4G16330, AT2G41610, IPT1, AT1G78020, AT5G44590, AT1G12490, HON4, AT1G35735, AT4G09565, AT2G01560, AT1G28323, AT1G66300, AT4G22730, AT2G35140, sks5, AT1G03740, AT3G52920, CYP708A2, AT2G15250, FANCM, BAT1, AT4G02540, AT3G27390,
AT3G20450, AT5G35805, MUR4, RLP46, AT5G38020, AT2G01060, TPS13, PTAC12, TRM26, AT3G04920, AT2G04045, scpl30, AT3G46260, AT4G03700, IPT3, FIP2, AT5G44418, FLA1, AT4G14280, RPP4, HDG8, AT1G51810, AT3G14840, EMB2217, AT1G62790,
AT3G58880, ADT4, UMAMIT4, AT1G72490, AT1G60150, AT3G47920, AT4G08580, ATPD, AT1G71320, AT2G21850, ARF14, AT1G61660, GAMT2, AT5G24879, AT5G21940, AT1G12120, AT2G25190, AT1G50732, AT1G54775, AT1G43820, CYP71B16, AT5G40348, AT3G45690, UMAMIT45, PUX3,
ARF16, MGT2, CYP71A28, AT3G21460, HA3, AT2G37950, CARB, AT2G15100, XTH10, ARPN, MIR866, AT5G44345, AT2G24761, SCRL27, ACS, AT1G58040, BPC3, AT2G04495, AT1G80470, AT1G35255, AT3G49710, AT5G34880, AT2G19850, AT5G28960, AT1G41840,
AT2G11910, AT1G36490, NAC105, ABCC10, AT1G01471, AT3G30852, AT2G04520, AT5G42530, ddf2, HL, AT4G30910, AT3G26605, AT1G55590, AT1G52600, ABCB19, AT5G24570, AT3G20015, ZIGA4, CYP71B2, AT3G25150, AT3G30310, AT1G61920, AT1G76350, AT5G50012, SAH7,
CCP2, CIA2, AT1G55430, EXPA1, AT2G05765, AT4G01960, AT4G02160, AT3G20557, AT4G17310, AT2G44210, AT2G28625, HB31, AT3G26539, PTR3, AT2G41670, CID7, AT5G37550, PSS1, AT5G12050, LOG6, LCR31, CBSX6, AT5G03430, AT5G65120, AT5G33402,
AT3G43890, KCS2, AT2G17055, LAF1, AT1G12423, THAS1, AKN2, AT1G60890, IQD22, AT3G03610, LAX2, CHR34, EMB140, AT3G42714, RDM4, DGK3, AT1G29290, PBS2, TH1, AT5G40830, AT2G42100, AT2G39415, SRP3, AT1G12935, AT4G21895,
RKD2, AT2G25370, AT4G20330, BCAT4, AT2G44200, PSB27, SAHH2, ASY2, AT3G54880, AT5G34849, AT3G22340, AT4G21640, AT1G08910, AT1G71700, APRR8, AT5G24870, KAPP, AT4G05580, AT5G46730, AT1G33850, BGLU44, AT3G43540, AT1G29020, NAC095, AT3G43580,
AT5G25410, AT5G03545, AT5G11660, PUB25, AT1G36570, AT4G36010, TTG2, GA20OX5, AT5G42930, AT3G20640, AT4G17070, AT3G24465, AT5G27970, GH3.17, CSLG2, AT4G31140, AT4G19150, AT2G32795, cICDH, MLO9, AT4G04300, CRC, AT5G41640, AT3G43880, AT4G39700,
RL6, AT3G05685, AT4G26020, AT1G65485, AT3G32052, AT1G44050, AT3G13590, AT3G44870, AHL22, AT1G73660, AT2G42480, PGP1, AT2G13490, MIR167d, AT4G30990, DREB26, AT5G54200, PBP1, AT2G03935, BLH2, AT2G06280, AT2G11778, UVH3, ATPI4K ALPHA, 3xHMG-box1,
AT1G43723, AT3G01270, CDT1A, AT2G11485, LCR25, AT5G35356, AT4G16563, AT1G36690, AT4G18250, AT1G30280, AT1G64035, LOS2, TPX2, AT5G41400, NPQ4, AT5G07215, AT5G47060, AT3G58640, AT2G01900, WRKY24, AIL5, AT2G06040, AT1G58590, AT2G22795, AT2G15740,
AT1G56490, WRKY38, ATML1, AT1G65750, AT2G28140, AT5G33100, AT1G61353, AT3G61870, GSTU18, IMS2, KP1, MYB28, RLP6, AT2G35470, AT4G33985, NIA2, RGF1, AT5G20885, AT3G13500, ROT3, MMT, AT4G06483, AT4G07950, AT1G24530, AT3G53910,
NAC082, ZFP10, SCPL11, AT1G58060, MIR166f, AT2G44240, AT3G27090, AT4G09775, KCS21, AT5G45880, AT4G37080, AT2G04010, AT1G61095, FH6, BAS1, OMT1, BSL1, AT5G62627, AT2G12450, AT3G19184, AT3G56408, ROD1, AT2G25070, AT1G52560, AT4G11930,
emb1273, AT3G57200, GDU4, AT1G34050, AT5G29029, AT1G43900, AT5G23280, MYB84, AT5G26150, OFP1, AT1G59690, AT1G19373, 5PTASE11, AT5G04045, AT4G00315, AT5G23027, AT3G29180, AT2G05050, AT3G14320, AT4G19645, GATA13, LYC, AT4G05505, NIK1, AT5G08650,
AT5G22070, AT2G38070, ICK5, AT2G06880, AST91, NUA, AT3G51220, AT5G10504, AT3G27325, HY2, CWINV2, SUMM2, AT3G51330, GALS3, RE2, PSY1R, AT3G03670, AT1G55550, MSH6, AT1G08440, AT5G35540, AT3G42478, J2, AT5G44000, AT5G45210,
AT3G30170, AT5G01365, SKS6, AT4G04260, AT4G11945, PGSIP4, AT1G80120, AT5G51910, JAZ10, MIR165a, AT5G25625, AT4G04404, ACHT5, AT3G30214, AT1G59835, AT1G19190, AT5G24830, PIL5, NAC074, AT5G18760, AT3G13432, AT5G29624, AT2G24810, SCRL6, TGA10,
ABCG22, AT1G64870, CYP71A20, AT5G67430, AT5G41180, AT1G24000, AT1G35663, CIP4.1, AT5G01200, MDO1, AT1G78230, GONST1, AT2G28040, DCL1, AT4G23110, AT4G01920, UMAMIT38, AT4G21930, HT1, AT1G54020, AT3G31068, BGAL15, AT5G35354, SLP2, CNGC3,
AT1G44890, VLN4, CYP71A27, AT5G02480, ENODL19, AT2G23300, AT1G33110, TH7, AT5G50290, RD28, AT1G75760, AT1G32160, DEL2, AT1G31530, AT2G28780, AT4G32370, AT3G45210, AT2G28085, CPK9, ATG8B, AT5G28465, AT2G25510, AT4G00070, AT5G08010, AT1G21395,
AT1G11550, CYP71B28, AT1G53400, AT5G42250, AGO1, LSU3, AT3G29430, PFN2, RGA1, AT1G64590, AT5G51900, AT1G38140, AT1G70030, AT4G09630, AT1G43680, SHV2, GLR2.7, AT1G33940, AT5G04960, AT5G47030, AT5G39024, AT3G01260, FQR1, BBX15, AT3G01513,
TRY, AT5G60805, AT4G22020, AT5G23989, AT3G57160, LSH3, TIFY7, AT1G57830, COR413-PM2, AT2G16385, AT3G23370, AT2G12660, LSH1, AT1G79720, AT2G39640, AT1G41920, ERF1, AT4G23720, AT5G35736, ADC2, AT1G51085, AT3G42471, AT2G26810, AT4G19450, AT1G35990,
AUR2, AT1G14940, AT3G31367, AT1G52810, TCX2, AT1G34340, AT1G30030, AT4G37510, AFO, HEMD, FKBP15-1, AT2G16810, AT1G43666, AT5G47920, PP2-A4, AT5G54220, AT3G29786, AT1G42300, AT4G25845, AAP5, AT5G54410, ASP5, PXMT1, emb2734, AT3G01085,
LCR54, AT5G66600, AT3G25670, ENODL12, AT5G44010, AT4G19220, AT3G53960, GAUT6, RPH1, AT1G72080, AT4G39345, DAZ2, BR6OX2, AT3G03930, WRKY71, LBD16, AT4G08691, AT1G49952, AT1G28160, TPS04, AT3G30763, AT2G25687, APG9, AT1G44020, AT5G41870,
AT5G59770, AT2G04031, AT1G29270, GSTU12, TPS10, AT1G52670, AT3G28010, AT1G49475, Cand7, AT3G32036, DDF1, AT2G23520, CRK42, UGT84B2, AT2G13710, MES15, AT2G36860, AIG1, AT1G51980, AT2G04060, AT5G07860, AT5G52220, TT2, AT2G44030, HCF101,
AT2G03990, AT2G34670, LCR24, AT1G56710, AT3G11320, MIOX2, AT3G42320, AT3G10310, LSH6, AT5G24650, AT3G23310, WIP4, AT1G44835, HEXO3, AT5G03110, AT4G03566, AT5G04780, AT1G23910, AT1G71450, AT5G27238, AT1G44045, AT4G04730, AT3G29647, AT2G18910, AT1G25230,
ARF1A1C, RALFL11, ENH1, AT1G14040, AT1G37180, AT3G19035, AT2G10253, LON4, AT3G44006, AT4G33740, GRF11, GAUT14, AT1G43310, GPAT3, AT1G33780, AT2G10460, AT4G02340, AT2G02440, AT5G44860, AT3G30849, FMO GS-OX1, AT2G06845, MEMB11, CYP706A5, AT3G16350,
GYRB3, RING, AT1G65940, AT1G16500, AT5G46150, AT5G06890, AT5G28641, AT4G23540, PER64, AT4G01130, AT3G11100, AT1G37000, AT2G28671, SDR2, AT1G57760, EMB2816, AT5G28463, AT3G18773, AT2G07180, MKK10, AT4G30770, AT4G32250, MEE27, AT3G43573, AT1G79150,
RER1B, AT4G20830, AT2G31218, AT4G15670, SK11, TPD1, HMGB3, AT3G15490, CYP71B18, AT4G33800, AT1G51805, COL9, AT3G29580, BBD1, PDLP1, MIS12, AT5G47950, AT2G23330, ILL3, AT5G60720, AT5G23830, AT5G47330, CYP707A2, SCRL19, ASP3,
AT2G04190, AT2G22420, AT5G23955, RGF8, AT2G41445, AT3G49820, CID9, AT3G30211, AT1G09794, AT5G53710, AT1G43195, AT2G32275, AT1G29660, AT3G41979, AT2G05510, AT1G66245, AT3G24120, AT5G15270, AT1G58120, AT4G16150, GRF5, MES10, AT2G24615, GBF1, PMT5,
AT3G28985, CSA1, AT5G35100, PAE1, LAC2, PIF3, AT5G37610, AT5G28950, AT3G31960, AT3G29260, HMA4, AT1G78260, AT4G10613, AT2G21570, AT1G12244, AT1G59725, AT1G66060, LCR32, AT1G32049, DOF4.3, AT1G14470, AT5G50805, WIP5, EXPA16, bZIP42,
AT4G14403, AT5G55720, SAY1, LOB, AT4G09420, HDA6, AT1G57860, AT5G36300, AT1G49260, MBD3, AT1G53025, GMII, AT14A, CRLK1, TIFY8, AT1G30690, AT3G13580, AT1G69523, AT1G32700, AT4G20840, PPOX, AT5G35525, TMKL1, AT2G38990, AT2G44578,
AT3G27640, AT5G52160, POR, AT1G57980, AT3G44718, OXS2, AT1G07650, ACD6, PYL1, AT1G31660, AT5G03480, APRR6, AT1G01115, AUD1, AT1G48400, ELF4-L4, AT1G68420, AT5G48570, GDPD3, AT5G43670, AT3G13225, TBL38, NHX2, AT5G55650, ECT10,
DGL1, AT5G66817, AT2G16010, AT5G47020, ANNAT1, AT3G42433, AT2G28010, AT3G56030, AT1G02305, AT5G44410, emb2076, AT1G59880, ATXR6, GEM, AT5G27730, AT1G67270, CRCK3, NGA3, ABCF1, LHT1, HCF136, AT5G55410, AT3G43402, GH9A4, AT5G40600,
AT3G49744, AT4G18260, ACS5, AT3G11920, AT3G62000, ADF5, AT5G53540, AT4G11020, AT5G38192, AT5G36090, HSFB3, KEA3, AT5G38940, CYP79C1, AT1G67510, PFA-DSP4, AT2G39040, AT5G17080, FD3, AT2G30115, CKL6, MIR395c, DEAR2, AT4G13245, AT1G65541,
AT3G44970, XTH2, AT1G76920, AT4G35220, AT5G61890, AT5G24610, DCL2, RUL1, AT5G07910, AT1G35190, AT1G52100, AT3G27600, AT5G48110, AT4G08450, AGP20, GSTU8, AT3G48370, AT1G49060, AT4G12670, HB-3, UXS3, AT1G60480, AT2G43150, MCT1, AT4G09520,
AT4G03020, MIR164c, GSTU11, AT3G30790, AT5G59100, AT1G28080, DMS11, DRNL, AT4G00755, AT3G13740, MKK9, AT1G01630, AT4G35370, AT2G46420, AT5G38760, AT5G37330, AT3G22415, AT3G22150, AT1G43995, RALFL8, IGPD, BBX14, NTL8, PTB3, AR401,
AT2G33180, ST2A, ST4A, AT3G19055, CAX7, MYB61, AT5G67620, AT3G28780, LEP, AT5G44080, CYCA2;3, RKD4, NRP2, AT4G04270, AT5G27880, SFP2, AT5G15320, AT2G25690, AT2G04810, CYP86A7, AT2G18590, AT5G49120, AT3G51110, FAB1C, AT1G58265,
GH9B15, BZO2H3, AT2G14110, SCRL4, AT3G10460, AT3G43352, AT1G63100, AT5G42146, AT4G04070, AT4G29100, AT5G37430, DHNAT2, AT3G30650, AT5G58420, AT4G01505, AT3G32389, AT5G48790, AT4G04693, HKT1, AT1G15757, AT4G23000, MLO8, AT2G30720, AT1G54575, TUA5,
AT3G14185, CPL3, AT1G20230, AT1G56605, CYP705A18, AT1G31040, hemb2, AT5G23100, AT1G50954, AT2G05914, AT3G16210, TSD2, YUC10, VSR2, AGL26, AT2G16505, AT1G29320, PRXCB, AT1G73340, AT3G57830, PUM14, AT2G22155, SUVH5, SUS4, EXPA10,
AT4G06616, AT1G48090, AT5G26100, AT5G59845, EC1.1, CYP71B36, ABCB9, AT2G12330, AT5G20736, TAS3, AOP3, AT1G52342, CCS52A2, PSK3, XTH21, AT4G17100, AT2G04180, ABCG11, AT5G13205, IPT7, AT3G49305, AT1G35830, EMB2296, AT1G64840, AT4G09060,
AT1G35435, AT2G10340, AT5G05140, COPT2, AT2G15140, CIB1, AT3G55760, ERL2, RTNLB13, CYP716A2, AT5G30495, AT5G33386, AT1G14780, AT2G17830, MYC4, AT1G58242, AT3G43970, AT4G05087, MYB25, AT1G77800, AT1G73480, AT5G50130, AT3G44220, AT2G23672, CYP90D1,
AT3G22620, AT1G02210, RALFL7, AT4G07840, AT5G56460, AT3G50140, AT5G60370, AT5G45500, AT5G58830, AT2G37290, AT3G48570, AT5G19590, AT4G34790, SVL2, DEG2, AT1G60160, AAH, ATCSLA09, AT1G61840, AT2G05220, PRA1.H, MIR166a, CES101, AT3G09735, MGT10,
AT5G42280, AT4G27850, AT1G34041, AT3G11690, RR3, SWEET3, AT3G10590, AT5G23840, CID10, AT5G31637, AT4G01516, ETT, CAM7, AT3G52530, RLK1, AT4G11570, AT1G36485, AT4G35270, AT3G29230, AT2G46900, PUM15, AT5G35207, TCP20, LBD32, AT1G52140,
AT2G05160, AT1G06640, AT5G41100, AT4G22980, AT4G33905, AT3G53630, AT5G30450, AT3G20590, scpl33, AT2G03958, AT2G29995, APG12B, AT3G30147, AT1G34380, AT3G21670, AT1G68490, SMT3, CYP706A7, AT1G38185, BIP2, AT2G39400, AT3G27997, HA1, PAO5, BASS2,
XTH33, AT3G01890, AT1G34300, LACS3, AT5G22600, AT4G09830, AT5G61345, LAS1, AT5G09490, AT1G20940, AT4G19500, AT3G59180, LAS, AT4G02487, AT5G25265, SCRL12, AT3G50764, AT1G21670, AT1G78400, RKF1, AT4G21700, FAF4, FUT6, AT4G39795, UBC25,
AT3G14030, AT5G57790, FAR1, SCPL19, EMB2656, MYB81, AT1G22180, AT2G13126, AT3G07400, AT3G07640, AT1G52330, AT4G14500, AT1G77830, AT5G46874, AT5G28495, AT4G29310, AT1G35612, AT5G37560, AT1G27400, GH9B5, AT3G46960, AT5G48800, AT5G10420, QRT2, AT2G16540,
AT2G43800, AT2G02550, AT1G36105, AT1G30140, PIL1, HB4, AT3G29740, NADK3, AL6, AT1G36910, WAG2, AT2G24205, AT1G36100, MC5, CYP94D2, AT5G11960, AT1G61688, RMA1, BOP1, AT4G19720, AT3G04050, AT4G06572, AT1G78310, AT5G07675, AT3G44326,
AT3G03620, AT3G63240, AT1G21010, AT5G46720, AT1G55615, PYK10, AT5G03020, DIN2, AT3G29120, YY1, CAT2, AT1G04295, AT4G10080, AT4G13200, AT1G15560, CDI, AT1G14686, AT1G30935, AT1G31772, AT4G02690, AT5G19340, PFK4, KAI2, ZW2, AT3G22870,
AT2G25420, DML1, AT5G26620, AT1G20967, TCP2, AT5G08560, AT4G11810, AT1G10650, AT1G04445, AT5G40690, KNAT1, AT1G42230, AT3G43431, ETO1, PME61, EMB1241, MEE13, PEN1, SYP125, AT5G26640, AT5G62720, AT1G64470, DWF4, AT1G71480, AT5G54375,
PUB23, LHCB3, ENODL18, AT4G11393, AT4G02310, AT3G43005, AT3G49645, AT1G53440, AT5G63930, SHA1, AT1G27530, AT2G14640, RPL, AT1G24220, AT3G27400, AT3G33011, COR47, AT1G50120, AT5G64420, AT4G13840, AT5G40450, AT3G30510, UMAMIT31, AT4G13760, AT3G33009,
AT4G38340, PME5, AT3G13270, AT3G09020, UMAMIT41, AT2G18560, AT4G38810, ALC, AT3G13980, LCR13, AT1G69590, GSTU27, AT1G43387, MAN5, RUP2, AT4G29790, AT1G33950, LBD38, RD21A, AT5G49320, AT5G66370, AT5G33300, AT5G49220, NGA1, AT5G07800,
AT2G07100, AT2G27775, AT5G44830, AT5G06634, DVL21, BGLU32, MIR847, AT1G29240, AT2G13190, AT1G66855, AT3G11180, GILT, BZIP9, AT4G18570, SEP2, AT5G26350, AT3G12900, AT3G12835, MIR165b, AT5G42660, AT1G76210, GRP-3, CCD8, MDAR4, AT5G20100,
EPF2, AT2G27130, AT5G37145, AT5G48830, MRU1, MIR405d, WAVH1, AT2G25950, AT1G35110, SRP2, ACO2, CPK6, CLE18, AT5G38210, AT5G54148, AT3G44091, AT2G15160, AT3G56760, AT2G13430, AT4G39420, AT3G13990, AT1G44608, AT3G57570, RS2Z32, AT1G26350,
LCR38, AT2G04370, AT1G77940, AT4G27652, AT2G07880, AT1G14580, AT5G28410, AT3G28600, AT1G20240, AT2G40630, AT3G47210, cPT4, AT1G61795, AT5G57720, NHO1, AT3G46904, NAC047, GPT1, AT1G35330, PCAP1, AT5G28056, AT4G12140, ARI15, AT1G30130, LCR46,
KCS12, PFA-DSP1, AT3G26110, STL2P, AT3G54390, AT2G37980, AT5G28897, CHX3, AT5G64816, DEG9, SCPL12, AT2G42300, WEB1, AT2G45290, AT1G30730, AT3G05610, LCR73, AT3G60110, AT5G57770, AT1G36310, UKL2, AT2G20170, AATP1, AT5G21378, AT1G68600,
AT2G31800, AT4G31930, AT2G20463, AT5G07160, NSP3, AT2G17723, AT1G32650, BGAL2, AT3G43930, PFK5, AT4G10500, TTA1, AT4G25390, AT5G45350, MYB74, bZIP58, AT5G37960, AT1G74490, RAN1, GPDHp, AT1G31900, AT3G43910, ORP2A, AT5G48860, AT1G69710,
AT2G14880, AT5G20430, AT2G16535, AT3G11850, AT3G22133, AT2G02720, KIN11, AT1G10410, LBD28, UGT72E3, AT5G03795, ATK4, AGP14, MRN1, ALDH2C4, AT3G46911, AT5G41380, AT2G14980, AT5G45720, AT2G04680, GATA27, AT1G11925, PP2-B7, PCR2, AT5G59110,
DIP2, AT5G55530, ZF14, AT1G62970, AT1G30080, AT1G43845, AT5G22608, RALFL27, ENOC, AT5G42840, AT2G19010, AT5G08440, IQD16, AT3G46890, AT1G75890, AT3G29970, AT5G52070, AT3G02750, ASG1, AT4G12790, AT2G36885, AT5G53820, ARABIDILLO-1, NDL3, AT5G19900,
AT1G43020, AT4G05150, EHD2, AT5G46530, CYP710A3, AT5G50900, AT5G39471, EMB2247, FLN2, HVA22C, AT5G22315, PIP2;8, AT2G01690, PCK2, AT3G48550, LNG2, AT5G22560, MIR166d, AT2G10940, AT2G10680, AT1G76880, AT2G27160, AT2G05410, AT4G08336, AT5G41390,
AT4G23820, GS2, AT2G26050, MIR416, AT3G15720, AT1G21525, AT2G27080, AT3G59640, AT5G40000, PFA-DSP3, AT3G33055, EDS16, AT2G17043, AT5G01881, PYL2, AT2G44920, AT5G03880, AT1G11700, AT5G42560, AT5G16567, TET17, AT5G42591, AT1G08530, AT1G61230, AT2G15590,
AT5G39850, AT5G02860, AT1G24068, EPC1, AT1G75600, AT4G30760, AT5G18015, AT5G35930, AT1G49740, AT1G02660, AT3G01202, AT5G62360, BARS1, CSLC5, AT4G26650, AT3G42628, AT5G03850, MYB122, AT1G27540, OCT6, AT2G13142, ZFP6, NAT12, AT5G39995, AT3G21940,
AT3G43740, VSR6, AT5G67350, AT3G57400, OPT1, ATHB54, AT1G15400, AT4G13450, NAC007, XTH4, KUP10, NSH3, AT4G13040, AT3G01240, AT5G28200, HXK2, AT1G17410, PMD2, AT2G31040, AT3G04350, emb1129, AT5G48560, AT4G06570, BRXL4, AT1G42703,
AT5G66840, POR C, AT1G11440, AT1G33930, AT1G32390, ABCB22, AT1G56030, NCED2, AT1G62660, AT1G32570, AT4G15990, AT5G50910, AT4G09987, AT1G36190, AT1G74830, AT4G08090, AT1G32760, AT5G47815, AT5G11070, AT3G42791, WRKY10, AIRP1, GRF6, AT3G29265, AT1G14930,
AT4G34170, DES1, AT5G55855, AT4G04745, AT2G35280, emb1997, AT1G22490, AT2G05753, SK1, MYB45, AT1G74088, AT1G75150, UMAMIT46, AT1G69250, LBD14, AT4G14368, AT1G62770, AT1G30660, AT5G53960, AT4G00390, AT3G43900, FOLK, AT1G44770, AT3G23470, AT1G30830,
AT5G06050, AT3G29033, AT4G22810, AT4G08270, LBD15, RHB1A, ALE1, AT5G34828, AtSec20, ACBP5, DOGT1, AT5G50840, AT1G16860, SWEET4, AT5G28280, PERK2, AT1G67870, AT5G57340, AT5G31770, AT5G43830, AT1G32090, AT3G01322, AT5G04460, AT2G30430, AT1G32420,
AT1G67645, PIP3, CYCD3;2, AT1G12190, ATCRT1, AT1G73850, DABB1, AT5G12960, AT4G35680, AT5G45650, AT5G28190, AT3G29140, AT1G67400, BGLU36, AT2G24560, AT2G40530, AT1G75530, AT1G52680, TPS03, AT1G35430, AT4G22060, AT2G23970, MAN1, FMA, MYB31,
AT5G54830, AT5G42500, RBOH F, AT2G44830, AT1G48070, PNC2, GRP17, AT3G28790, LFR, AT2G22070, AT3G29618, AT5G46230, AT1G37045, AT1G43886, AT5G10960, AT3G60680, FEI2, AT1G51240, QRT1, AT3G09375, PUM4, AT3G24060, AT1G12080, AT3G53010, AT5G01710,
GC6, AT5G03920, TCP12, AT5G35710, AT5G09340, AT4G05630, AT5G26622, GSL09, AT2G30810, AT5G27850, AMT1;5, MSRB3, AT4G10815, AT4G29033, AT2G10740, YUC3, AT2G15760, AT5G11910, AT1G33100, AT4G04077, AT3G30320, MEE11, AT5G49140, XPL1, AT4G04925,
AT1G47450, AT2G47880, IP5PII, TGG2, AT1G58460, ATJ6, AT3G52800, AT3G28110, AT2G15580, HVA22E, sks12, MYB52, AT5G15190, AT5G28060, PIF4, AT1G75620, AT3G43657, CID4, AT1G29210, AT5G11080, AT4G17020, AT5G57000, MYB43, PD1, GulLO6,
AT1G77840, AT5G26740, TRM10, CYP79F1, AT5G46780, AT4G15061, AAP1, AT2G44400, AT3G44370, AT3G24450, AT2G25920, AT3G12915, AT3G07510, AT5G39010, AT1G05090, AT4G21580, AT1G03640, AT4G09160, AT5G38200, PNG1, AGL53, AT3G55720, AT3G04990, MRH1, PP2-B6,
AT3G30540, WDL1, ACD1, ANT, NAM, CAM3, AT2G25305, PMEI1, AT4G08056, AT2G34360, AT1G29760, PG1, AT1G69760, WRKY29, AT1G67820, AT2G32750, KAS III, AT4G18823, AT5G27370, AT2G16290, AT3G53402, AT4G01730, XTH30, AT5G22080, BLH4,
AT5G37473, DAR4, NAC090, AIR3, AT1G35500, MIR393a, AT5G38270, ARSK1, AT4G08760, AT4G35130, GALS1, AT3G23255, AT4G07965, RR21, AT5G34770, XCT, WOX2, AT5G47900, AT4G25070, WPP3, AT3G28918, UBQ1, AT3G05640, RIK, AT4G36550,
AT4G12050, AT1G62863, ATBFRUCT1, AT5G33175, AT2G28990, TPPJ, AT5G35420, AT3G23633, AT3G61410, AT5G56560, AT1G67250, AT2G47500, MES4, RGXT1, AT5G28698, AT3G61240, AT4G14290, AT5G01712, AT5G18420, AT5G60710, AT2G04135, AT2G18010, AT5G59070, AT5G15740, TRM27,
AT4G13955, AT1G30630, AAP4, AT5G60430, AT3G47400, AT1G17360, AT5G20820, AT1G47625, AT5G35995, AT3G12830, PAP11, AT4G03635, AT1G32190, AT5G48730, AT4G10150, SFP1, FIO1, AT3G11720, AT2G46495, AT1G73530, ABCG21, LAX3, cwINV4, AT2G32600, AT1G58602,
AT5G61670, PYD4, NQR, AT3G57630, SAG29, HHP1, AT2G28400, AT1G69060, AT5G35120, DJ1F, RALFL9, AT4G09790, AT5G43620, AT5G26200, IQD29, AT4G17440, AT5G36080, AT5G39230, MLP165, PAP8, NF-YA4, PDH-E1 BETA, AT5G07730, AT2G39170, AT4G04957,
AT2G19360, AT5G28235, GATL7, AT1G11690, AT1G19110, AT5G45280, AT1G11220, TBL2, AT5G07870, AT1G52696, AT3G51150, TBL33, AT3G61500, AT4G36520, LBD42, AT4G19633, AT1G12990, AT4G14548, AT3G08960, AT4G15165, CYP707A3, AT3G27906, ASD2, RAN4, AT2G35840,
AT1G05980, AT1G30200, AT3G04490, AGP31, AT1G28190, AT3G08030, AT5G33270, LBD10, AT5G48290, AT1G32290, AT3G15480, AT5G54560, AT1G52190, AT1G35710, AT3G26950, AT5G64650, AT5G28253, AT3G42680, AT1G67325, AT5G44550, AT2G12640, NRT1.1, AT4G03827, AT5G28285, ALMT12,
AT1G76600, AT4G37950, PI4K GAMMA 7, AT5G28928, CLE6, ZFP2, AT1G63640, PP2-A11, XIP1, AT2G03930, AT4G23500, SEP4, AT4G13530, AT1G34405, GASA5, BLH8, NIP3;1, AT2G32905, ZIP3, AT1G35640, AT5G53220, AT3G26530, AT5G25000, AT3G59680, HDT4,
AT5G52055, AT4G07790, NRPD1B, SWEET17, AT3G15605, ERF38, AT4G16460, HEC3, AT3G22968, DML3, AT3G42940, BNQ3, AT4G07510, AT3G53820, AT1G75510, AT2G25560, SK 11, HK2, TPPD, ACD5, AT1G57790, AT3G14380, SBT3.3, BAG1, AT3G19800,
WRKY31, AT5G42350, AT5G28785, AT4G03740, AT2G04100, AT1G36720, AT1G60760, LOV1, DMR6, CUE1, AT3G44940, AT5G55880, AT5G55660, AT1G52750, AT1G42525, AT3G02400, RLP44, AT5G38000, ABCG13, AT2G15730, AT4G00695, ANN6, AT5G47980, AT2G28980, AT3G47590,
AT3G62350, AT3G17265, OCT4, AT5G45480, AT1G68260, AT1G71970, LSH7, AT1G73230, PIRL4, AT1G23205, AT4G19420, AT5G44578, RHS12, AT5G65340, AT1G34490, AT4G16030, AT5G41310, AT1G54440, APR1, AT3G26880, LUP1, GA2OX2, AT1G52200, AT5G47225, BGAL3,
ABCI15, AT3G33570, P4H13, AT5G18460, AT1G62020, MED32, HOL2, XLG3, GSTU26, AT2G11235, AT4G00560, AT1G34250, UBC12, AT4G14380, AT5G11600, AT5G25955, AT3G43280, AT2G14830, PRS, AT3G44690, AT1G47765, AT2G44070, AT4G39830, AT5G03345, AT3G29050,
AT4G07770, AT5G49090, AT5G01740, KNAT3, AT1G58561, AT2G11852, AT2G06235, ARI10, AT4G21192, AT2G23360, AT1G51200, AT3G29252, CYP84A4, AT3G23171, HSI2, AT1G33470, AT1G35950, AT1G77880, RTFL7, PAP26, AT5G30060, NP2, AT4G04590, AT4G18340, ABI4,
AT1G01800, BRG3, AT3G13275, AGP16, AT5G33285, AT2G13980, AT5G51740, NAC6, CLUB, AT3G30440, AT1G74680, PnsB3, RXF12, AT2G28710, AT2G10970, MYB53, WSD1, CYP94B2, CYP706A4, AT1G74640, AT5G24990, LSMT-L, DEG14, AT1G48280, AT1G75060,
AT5G33395, AT4G25433, AT1G33080, AT2G09850, LRL2, AT1G43150, AT5G25270, AT1G36020, ARR3, MUG1, AT1G33785, PDE331, AT2G27980, AT4G32610, ABCC1, SSL1, ITN1, AT2G02330, AT5G54400, BGLU46, MAPKKK18, AT1G22610, CYCP4;1, AT1G36360, AT1G65280,
AT1G72180, ANAC087, SGF29b, CYP71B23, AT1G36272, AT3G60760, PABN1, AT4G21360, LAC8, AT4G04635, ASP4, TPS12, AT5G46873, AT2G20619, MTN1, XIK, AT1G48750, AT1G55450, EXO70E1, AT5G10890, AT1G63820, HCS1, AT1G18720, RALFL20, AT4G29090,
AT1G75970, AT3G29105, AT4G07812, AT3G43670, AT3G28480, AT4G11940, AT1G22767, AT3G22160, CRK3, AT1G29640, KRP2, PAPS3, AT4G19380, CRF1, ATS, CEJ1, AT4G08240, AT5G50330, WRKY40, SPT42, AT4G06652, WOX4, AT2G20465, AT5G47940, AT2G15345,
AT5G28469, AT2G34350, AT5G38212, AT3G11120, AT1G42602, AT4G15970, AT1G29870, AT1G24062, RBL1, AT4G39363, AT5G09975, AGL21, AT3G02360, AT5G47070, AT1G42980, AT3G14500, AT3G19400, SHOT1, AT5G43150, AT3G19370, AT4G33070, AT5G27220, AT1G78480, AT1G09645, THA1,
GRL, AT3G23090, AT1G52700, ASPG1, CDS5, HSFA1D, AT2G17960, bZIP3, AT2G22340, AT3G22260, AT1G75210, AT5G26970, AT5G65166, ARF1, AT1G51210, AT4G03590, AT4G39760, CIPK3, AT2G28053, AT2G22805, AT5G22160, ABCB7, GDU2, AT2G18580, CKX3,
AGO2, AT1G21930, AT2G33260, AT5G38500, WOX11, LRR XI-23, TASIR-ARF, UNE12, AT5G54585, AT1G56460, AT2G16460, SBP3, AT4G08530, XTH1, AT3G33575, NUDX25, NRPB8B, AT5G52420, AT1G15060, PAR1, AT2G10590, SPH1, AT5G01300, YUC1, AT5G22870,
AT2G43490, AT3G24640, AT1G31370, AT1G10455, AT1G63660, AT4G19510, AT1G76010, AT3G28660, AT1G68440, AT5G11220, AT4G12990, AT1G35890, AT5G25102, AT5G48175, AT3G29077, STY17, AT1G09050, SGS3, AT2G11390, MCM5, AT1G61480, AT3G07010, BSMT1, COPT3, TRN2,
GLK2, AT2G16240, KAT2, AT5G53780, AT5G35730, AT2G17500, NIP4;1, AT5G64600, AT4G30410, AT3G59720, AT5G22520, AXR3, AT4G39780, AT4G03916
